# Thick hair

Organism: Homo sapiens
Source: DisGeNET, all sources
Class: Finding

Score 0.1 to 0.3 (16):
- ATP6V1A (ATPase H+ transporting V1 subunit A)
- ATP6V1E1 (ATPase H+ transporting V1 subunit E1)
- ATP7A (ATPase copper transporting alpha)
- BRAF (B-Raf proto-oncogene, serine/threonine kinase)
- NEK1 (NIMA related kinase 1)
- CLDN1 (claudin 1)
- SMC3 (structural maintenance of chromosomes 3)
- ATP6V0A2 (ATPase H+ transporting V0 subunit a2)
- COG4 (component of oligomeric golgi complex 4)
- SIN3A (SIN3 transcription regulator family member A)
- AFF4 (ALF transcription elongation factor 4)
- MSTO1 (misato mitochondrial distribution and morphology regulator 1)
- KLHL7 (kelch like family member 7)
- VPS13B (vacuolar protein sorting 13 homolog B)
- AFG2A (AAA ATPase AFG2A)
- ASXL1 (ASXL transcriptional regulator 1)

UMLS: C4073184
